Set: NCIH747
Species: Homo sapiens
Database: Harmonizome dataset DepMap CRISPR Gene Dependency
Description: Colon Adenocarcinoma cell line (Cancer Dependency Map)
Link: https://depmap.org/portal/cell_line/ACH-000403
Set type: cell line
Association: gene-cell line associations by sensitivity of cell line to gene knockdown
Measurement: relative cell proliferation

Genes (552):
ACTN4 METTL4 OR2M5 JUP OR2M3 SSTR3 EOLA1 TRPV6 PSMB10 CYP11B1 DISP2 OR10G7 CHLSN FETUB CR1L EMILIN2 ATF3 ST14 KCNMB1 OR2AG1 CABP1 RSPH3 CD46 SNTB2 FERMT1
KRTAP10-2 ARID3C CFC1B NKX2-5 TMEM255B RBBP8NL RASA3 OR2T8 NELL1 ESPN SYNE4 LCN9 CDH1 CEACAM3 TMEM184A ALKAL2 OSBPL10 SLC39A11 OGG1 OR2A2 OR4M1 SHF TGM7 SEC23B EXOC3L1
MAGEA11 ANXA5 CPQ SFXN3 LY6G5B HLA-B FREY1 TMEM170B SH3RF2 DDX19B RASL11A FAM120C OR4K2 TRIM69 COL25A1 TMCC3 PTGER1 RPS6KB2 ZNF594 FLRT3 CHST3 TPD52L3 PIAS3 HOXA5 FBXO16
TUBB2A PSG8 PARVG PLAC8L1 WDR53 CLDN20 OAS1 SLPI OLFM4 CHMP1A ACTL10 PLP1 PCDHA9 ARMCX6 TBC1D9B AMZ1 TICAM2 TUBA3E OR2M2 MEA1 CCL26 USP11 VTA1 SPANXB1 HLA-C
PTGIS HTT STMN3 KIR2DL4 CIB4 THTPA PGAM2 KRTAP5-10 TKTL1 MTARC1 NCOR2 UBLCP1 INHBA KCNQ2 PLCB2 CRB3 FLYWCH1 ENOPH1 OR52B6 F2RL3 SH3D19 ATP1B2 PROSER1 NOS1AP OR2M7
IFNA4 NONO TSPAN7 CYTL1 ENTPD2 GJD3 IL17C RIMBP3 OR2L5 TMEM250 FAM124A GABRQ LYZL4 UPF3A OTUD7A HOXA6 ZSCAN10 AQP12B WNT6 SCRN2 SPANXN5 PRR35 GRID2IP ZNF674 MEF2A
ADRB1 MLNR APLP2 PLG ACTL6B RNF166 MAN2B2 OXGR1 ZNF35 GIMAP8 FUT7 SOCS2 PGBD1 SCN5A DUSP23 TCHP UGT2B11 EXOG RMDN3 TP53I3 CCDC9B DNAL1 LRRC56 KLHL3 UGT1A1
ST6GALNAC4 FAM120AOS MAGEA1 P2RY1 PTRH1 VPS4B TCF7L2 POTEM TMEM64 RTP1 MMP1 HDGFL1 PATJ C1orf122 MFRP DENND2B AKR1C3 MRGPRX3 RMDN1 SCAND1 PDCD6 IFITM1 RDH8 TNNI2 ZNF263
LRP1 RLN1 GPRC5A TMEM141 ZBTB49 RAB37 ECEL1 ACAD11 PCNX2 TBX18 KRT18 OR10G9 TRIM40 ZNF7 HOXA7 ZNF284 BTN2A2 TMEM187 KIAA0513 TRIP6 TMEM87A SMCR8 KLF3 GM2A NXPH1
BICDL2 TP53BP2 RHOXF2B OR4K5 NMU CFC1 TTC7A HDGFL2 TCEAL9 ZNF799 KRT10 LYPD2 NEDD9 CACFD1 SAP30L UIMC1 GIGYF1 SLC16A11 SH3PXD2B TMEM121 GALP WBP1L SNX19 TNRC18 RARRES2
DRC8 GHDC RBL1 ZNF714 OR2V2 TOLLIP DAG1 CCDC90B OR2AG2 RSU1 TRARG1 TAS2R41 GPR173 PARD3 PCCB ALDH5A1 ZNF705G CCL5 GINM1 NENF MLYCD RTN4RL1 RAB26 MRGPRE CERS1
DMRT1 OR10G4 OR52E4 HSPA13 MAGEB10 SYNJ2BP CCDC127 CMBL ZFYVE19 CRYGB KLK6 OR56A1 SLC7A6 CLDND2 ABCB10 SEPTIN12 CXCR5 STUM SLC34A1 CCDC60 PPIL3 HDC INS ADAMTS13 TMEM35B
UQCC4 FAM229B MGAT3 TRMT2A TAAR5 TIPE1 SSR4 FAM120A KIR2DL1 NIPAL4 OR52E2 MUC20 RHBDL2 GZMM SEC16B JAZF1 TMPRSS7 TAL1 FLYWCH2 KRTAP12-4 MFAP5 CXCR2 EIF2AK2 CIMAP1A LY86
TBC1D10A KRTAP19-8 CCL16 IQSEC2 TRIM54 PGBD2 RADIL SLC15A4 ZNF124 BMF ADCK1 PLSCR3 RIPPLY1 ZNF543 NHERF4 IL12B GCNT2 IQCE SYNDIG1L RIPOR2 ENSA OR2L13 CLK4 USH1G GPR39
FUCA2 SLC7A10 ZNF506 FAM131C APOL6 SCRIB SRI MAGI2 USP17L10 SNX5 ENDOV WSCD2 LYZL6 FBXO27 GPR15LG SUOX UBAC1 JUNB SOD3 OR2T27 ACAN NAT9 PLA2G15 APOOL ZNF608
GUCY1A2 SNCB NKX1-2 KLF4 RETREG1 ILDR1 OR13F1 GRIK4 CRAMP1 ULK4 ZNF786 TMEM47 MICB ACOT2 NQO2 TNFSF14 AP5Z1 ARL5A POTEC KHSRP CDKN2C LMAN2 BNIP3L KRTAP4-4 EIPR1
PCDHB8 MEX3C CEP63 RALGPS2 NID1 XPA LCE1B LRRC37B CRHR2 OR56B4 PLA2G5 KRTAP4-6 KCTD19 AMIGO2 ALOX12 TRPC1 MINDY2 PSME1 ZAR1 LCN10 ARL11 LCAT KRT6B OR51S1 CBR3
EID2B AGO2 WDR86 THAP4 BMPR1A ZNF835 NAT2 DCAF11 ODAD1 SEC31A OR1C1 APBB1IP SLC25A30 RHOXF2 TPPP TMEM200A ELL3 IFNA14 D2HGDH MCPH1 ANKRD61 GLYR1 UGT2B7 TNNT2 TMEM80
LCN6 KLHDC1 ZXDC EBI3 CIBAR2 ZNF789 DLL4 TARBP1 CPSF4L APBB1 NLRC5 DRAM1 RALBP1 IRF2BP2 GSTCD CTDSP2 LRRC47 TCTN1 PLK5 TTLL6 APBB3 FAM47A OR13G1 OR5K3 TRIM52
SIMC1 AP3S1 PLEKHG3 KDELR2 CES2 GPR119 ARL8A SDC1 CX3CR1 SPTLC2 TTLL11 PPP1R26 HSD11B1L CIMIP2C SHANK1 IFITM2 MECP2 ITGBL1 SLIT1 CEP250 B2M OR56A3 ZMAT3 MAP1LC3B PSG11
WDR38 C6orf132 ALKBH1 HOMER1 VPS4A B3GALT4 CXorf38 LEMD1 PIEZO1 ZBTB38 YAP1 COQ8A GAGE12H CTNNA1 SLC35D4 IL17RB CST4 PTP4A3 TRPC5 FBXO41 KRT33B FEM1A GSDMA ZNF563 CD320
SLC2A6 FAM81A EDC3 DCAF8L1 NAXE APOM ZNF468 METTL2B FEM1C UGT1A4 OCM KLK7 TTC29 MEI1 LUC7L PRAMEF20 ADGRL3 OR8A1 UGT2A3 FHL2 EEIG1 TM2D1 SIGLEC1 PTP4A2 GNRHR
DUXA SCN4B
